# Arp2/3 complex-mediated actin nucleation (GO:0034314)

Organism: Caenorhabditis elegans
Source: WormEnrichr library Coexpression Predicted GO Biological Process 2018
Set type: genes predicted for the term from their co-expression with genes already linked to it

Genes (200):
flh-2, mrps-18A, tiar-1, C34C12.8, hmg-1.1, pas-6, Y41E3.8, cebp-2, cfim-1, cup-2, F56B3.11, drap-1, his-71, dhhc-10, Y57G11C.33, sao-1, ZK795.3, trpp-3, F37F2.2, ubc-16, ccz-1, hsb-1, ceh-16, mrpl-24, lpd-2,
ceh-88, sftb-6, tomm-40, C56E6.2, F25G6.8, unc-61, trpp-5, mxl-2, lsm-8, his-72, phb-2, F53E10.6, fath-1, nxt-1, let-60, ubh-2, sec-61.B, F49C12.11, cox-4, JC8.4, C18A3.3, kal-1, csn-5, mbk-2, pfn-1,
copz-1, rab-14, fkb-2, mif-3, snr-5, F29A7.6, C33A11.2, dnj-9, ife-2, tomm-20, cap-1, tli-1, arx-7, rnf-121, mig-2, Y74C10AL.2, arf-1, spcs-1, gclm-1, rps-21, apg-1, let-70, mdt-10, cox-7C, mxl-1,
taf-13, arx-2, let-381, vps-28, arl-8, C43E11.9, rnf-5, fis-2, mek-1, set-29, dpy-30, idi-1, snr-1, ced-10, emc-6, hpl-1, Y54E10A.10, lin-26, nfyb-1, C01G10.7, rfk-1, elof-1, rpb-7, sgt-1, eif-6,
lsm-4, gna-1, Y82E9BR.14, popl-4, aps-2, ran-5, ubc-13, mrpl-55, fkb-1, C36A4.4, phip-1, atg-5, sod-1, sqv-3, let-607, par-5, romo-1, ubc-20, W04C9.2, ltah-1.1, syx-3, trpp-1, M02B7.2, prdx-6, ddp-1,
clic-1, mrps-16, Y48A6B.3, his-74, Y22D7AL.10, Y53F4B.14, vps-37, arx-6, madf-2, snr-3, vab-23, spcs-2, pro-1, tram-1, arx-5, W09G3.8, rer-1, rsp-4, isp-1, sec-61.G, sar-1, csc-1, sam-4, mvb-12, taf-10,
atg-3, F26D11.1, mag-1, exc-4, cox-17, C47G2.3, wdr-12, snr-6, sucl-1, memb-1, emg-1, cox-5A, F54E7.9, zipt-11, vhl-1, snpn-1, immp-1, unc-50, T07A9.12, rab-6.1, ergi-3, nos-2, rnp-1, brc-2, knl-3,
rnp-2, gsp-1, mrpl-20, szy-2, ZK512.4, rab-8, lig-4, flwr-1, frh-1, T13F2.2, tin-9.1, lsm-1, Y54G11A.9, mlc-5, blos-4, snu-13, sek-3, dhfr-1, nstp-1, garr-1, cdc-42, prx-14, lsm-3, cni-1, cks-1
